Organism: Homo sapiens
Source: Enrichr library Azimuth 2023
Set type: marker genes of a cell type
Resource: https://azimuth.hubmapconsortium.org/

Genes (9):
GAD2, GRIP1, KAZN, KCNC2, MAF, NHS, RBMS3, SLC6A1, TCF4

Set: Motor Cortex-class-GABAergic Neuron
